Organism: Mus musculus
Source: MSigDB 2026.2.Mm, Mammalian Phenotype Ontology

Members (93):
4933434E20Rik Ackr3 Actn2 Actn4 Adam19 Adamts3 Adamts6 Adcy9 Anks6 Ap2b1 Atg16l1 Atp11a B9d2 Bmp4 Brd2 Cbx6 Ccdc39 Cert1 Cfap53 Chtop Cir1 Crebbp Crim1 Cxcl12 Cxcr4
Daw1 Dctn5 Dhx35 Dnm2 Ece1 Ednra Ehbp1l1 Ep300 Ephb4 Fbln1 Fgf15 Fgfr2 Fgfrl1 Fras1 Gas2l2 Gbx2 Gpc3 H13 Hectd1 Hey2 Kctd15 Kdm1a Lrp2 Ltbp1 Matr3
Morc2a Mrtfb Myh10 Nkx2-5 Nos3 Npat Nsd2 Ntf3 Nxn Odad2 Pdgfrb Pds5a Pds5b Prickle1 Prrc2b Psph Qrich1 Rere Robo1 Ror2 Rpgrip1l Sema3c Setd5 Sh3pxd2a Shroom3
Slit2 Smad6 Smarca4 Smg9 Sox4 Ssr2 Sufu Syt1 Tbx1 Tbx5 Tcf7l2 Tgfb2 Tll1 Traf6 Tulp4 Wdfy3 Zbtb14 Zmynd11

Set: MP_ABNORMAL_INTERVENTRICULAR_SEPTUM_MEMBRANOUS_PART_MORPHOLOGY
any structural anomaly of the membranous portion of the wall between the two lower chambers of the heart
Exact source: MP:0008823
